Organism: Bacillus subtilis 168
Source: iModulonDB, dataset modulome
Method: independent component analysis of an RNA expression compendium
Expression variance explained: 0.37%

Member genes:
- mtlA (BSU_03981): mannitol-specific [[category|SW 1.2.2|PTS]], EIICB [Carbohydrate transport and metabolism]
- mtlF (BSU_03982): mannitol-specific [[category|SW 1.2.2|PTS]], EIIA [Carbohydrate transport and metabolism]
- mtlD (BSU_03990): mannitol-1-phosphate 5-dehydrogenase [Carbohydrate transport and metabolism]

iModulon: MtlR iModulon
Regulator: MtlR
Category: Carbon Metabolism
Overlap with the known regulon: precision 100%, recall 100%
